# T Cell Brain Human

Organism: Homo sapiens
Source: Enrichr library CellMarker 2024
Set type: marker genes of a cell type
Resource: http://bio-bigdata.hrbmu.edu.cn/CellMarker/

Genes (41):
- CD4 (CD4 molecule)
- FOXP3 (forkhead box P3)
- HAVCR2 (hepatitis A virus cellular receptor 2)
- IL32 (interleukin 32)
- NCOR2 (nuclear receptor corepressor 2)
- CD8A (CD8 subunit alpha)
- FAS (Fas cell surface death receptor)
- IL2RG (interleukin 2 receptor subunit gamma)
- CD7 (CD7 molecule)
- CD2 (CD2 molecule)
- CD52 (CD52 molecule)
- CD28 (CD28 molecule)
- SLC4A1 (solute carrier family 4 member 1 (Diego blood group))
- CD3G (CD3 gamma subunit of T-cell receptor complex)
- CD3D (CD3 delta subunit of T-cell receptor complex)
- CCR4 (C-C motif chemokine receptor 4)
- PDCD1 (programmed cell death 1)
- CTLA4 (cytotoxic T-lymphocyte associated protein 4)
- CD69 (CD69 molecule)
- CD79A (CD79a molecule)
- CD247 (CD247 molecule)
- LAG3 (lymphocyte activating 3)
- CCR2 (C-C motif chemokine receptor 2)
- IL2RA (interleukin 2 receptor subunit alpha)
- ICOS (inducible T cell costimulator)
- IL7R (interleukin 7 receptor)
- RUNX3 (RUNX family transcription factor 3)
- PTPRC (protein tyrosine phosphatase receptor type C)
- CD3E (CD3 epsilon subunit of T-cell receptor complex)
- CXCR5 (C-X-C motif chemokine receptor 5)
- CCR7 (C-C motif chemokine receptor 7)
- CXCR3 (C-X-C motif chemokine receptor 3)
- CD5 (CD5 molecule)
- GZMK (granzyme K)
- MRPS12 (mitochondrial ribosomal protein S12)
- GZMA (granzyme A)
- RPL28 (ribosomal protein L28)
- CD160 (CD160 molecule)
- RPS15A (ribosomal protein S15a)
- PECAM1 (platelet and endothelial cell adhesion molecule 1)
- CD274 (CD274 molecule)
